Organism: Homo sapiens
Source: miEAA, miRWalk GO mature

microRNAs (45):
- hsa-miR-9-5p
- hsa-miR-16-5p
- hsa-miR-340-5p
- hsa-miR-1260b
- hsa-miR-421
- hsa-miR-423-5p
- hsa-miR-125a-5p
- hsa-let-7b-5p
- hsa-miR-183-5p
- hsa-miR-98-5p
- hsa-miR-203a-3p
- hsa-miR-1256
- hsa-miR-31-5p
- hsa-miR-484
- hsa-miR-1296-5p
- hsa-miR-10a-5p
- hsa-miR-26b-5p
- hsa-miR-151a-5p
- hsa-miR-155-5p
- hsa-miR-24-3p
- hsa-miR-335-5p
- hsa-miR-33a-5p
- hsa-miR-34c-5p
- hsa-miR-877-3p
- hsa-miR-124-3p
- hsa-miR-17-5p
- hsa-miR-100-5p
- hsa-miR-615-3p
- hsa-miR-324-3p
- hsa-miR-328-3p
- hsa-miR-331-3p
- hsa-miR-193b-3p
- hsa-miR-149-5p
- hsa-miR-23b-3p
- hsa-miR-34b-3p
- hsa-miR-21-5p
- hsa-miR-34a-5p
- hsa-miR-375-3p
- hsa-miR-17-3p
- hsa-miR-222-3p
- hsa-miR-92a-3p
- hsa-miR-361-5p
- hsa-miR-221-3p
- hsa-miR-744-5p
- hsa-miR-769-3p

microRNA set: GO0001772 immunological synapse
